Organism: Homo sapiens
Source: Enrichr library ARCHS4 TFs Coexp
Set type: genes whose expression correlates most with the named gene across public RNA-seq samples
Resource: http://amp.pharm.mssm.edu/archs4

Genes (299):
ABHD12B, ABL1, ACIN1, ACLY, ADAMTS19, ADAMTS7, ADGRL2, ADH5, AHCY, AIF1L, AKIRIN1, AMOTL2, ANKS6, ANOS1, AP2A1, APELA, ARHGAP35, ARID3B, ARMCX2, B4GALT2, BCAR1, BCL9, C13orf42, CACHD1, CACNA1H,
CAD, CARHSP1, CARM1, CBS, CBX2, CD24, CD276, CDC25A, CDC42BPB, CDH24, CDK16, CDK2AP1, CECR2, CHAF1A, CHD4, CIB2, CKAP4, CKAP5, CLDN6, CLIC4, CNMD, CNOT12, COL18A1, COL26A1, COL4A5,
CRIPTO, CSNK1E, CTB-50L17.10, CTBP2, CTNNA1, CTNND1, CYP2S1, DAG1, DBN1, DESI2, DNMT3B, DOCK1, DPPA4, EEF2, EHMT2, EIF4G1, EPHA1, EPHB4, ERCC2, ERF, FBN3, FBXL19, FERMT2, FGD1, FGFR1,
FIGNL2, FKBP10, FOXM1, FRAS1, FSCN1, FSTL1, FZD2, FZD7, G3BP1, GANAB, GARIN1B, GATAD2A, GCN1, GFPT2, GJA1, GLI2, GPC4, GPR176, GTF3C1, HDGF, HDLBP, HES3, HHLA1, HIP1, HMGA1,
HMGA2, HMGB3, HNRNPA1, HNRNPAB, HNRNPL, HS6ST1, HSPD1, HYOU1, ICMT, IGDCC3, IGF2BP1, IGF2BP3, ILF3, IPO5, IPO7, ITGB5, JADE1, JARID2, JPT2, KDELR1, KDM1A, KDM5B, KHDRBS1, KHSRP, KIF26A,
KIFC1, KIRREL1, KPNB1, L1TD1, LAMB1, LAMC1, LAPTM4B, LARGE2, LARP1, LGR4, LLGL1, LMNB1, LMNB2, LOC102724560, LRRK1, LRRN1, LZTS2, MAD2L2, MARCKSL1, MDFI, MDK, MEST, MEX3D, MFGE8, MLEC,
MSH6, MTA1, MTA3, MYH10, N4BP3, NACC1, NASP, NDST1, NECTIN2, NEO1, NES, NFATC4, NLGN4X, NONO, NOTCH3, NSD1, NT5DC2, NUCKS1, NUP205, NXN, NYNRIN, OBSL1, P3H3, PAICS, PALM3,
PARP1, PAWR, PBX2, PCDH1, PCDH18, PDIA6, PELP1, PHC1, PHC1P1, PHGDH, PKDCC, PLCB3, PLCG1, PLEKHA8, PLXNA1, PODXL, POU5F1, PRDM14, PRMT1, PRRC2A, PSIP1, PTBP1, PTK7, PTMS, PTOV1,
PTPN13, PTPRS, PTPRU, PXDN, PYCR1, RAB34, RAD23B, RAI14, RARG, RBPMS, RBPMS2, RCC2, RCN1, RCOR2, ROR1, RRAS2, RYK, SAE1, SALL1, SALL2, SALL4, SELENON, SEMA3F, SEMA6A, SENP3,
SEPHS1, SEPTIN10, SERBP1, SERPINH1, SFRP1, SFRP2, SH3BP4, SH3PXD2B, SHC1, SINHCAF, SIX5, SLC16A1, SLC39A1, SLC7A3, SMARCA4, SMARCC1, SMARCD1, SMO, SND1, SORBS3, SOX13, SPINDOC, SPRY4, SREBF2, SRSF1,
SSRP1, STRN4, SUPT16H, SYNGAP1, TBC1D16, TCF3, TCF7L1, TCOF1, TDRP, TEAD3, TEAD4, TENM3, TENT5B, TIMELESS, TJP1, TKT, TLE1, TNPO1, TRAF4, TRAF7, TRIM24, TRIM28, TRIM71, TRIP6, TSPAN9,
TTYH3, TUBB, U2AF2, UBA1, UBFD1, USP44, VANGL2, VAT1, VCL, VCP, VRTN, WWC2, XRCC5, YAP1, ZBTB12, ZC3H7B, ZFP42, ZIC3, ZIC5, ZMYM3, ZNF219, ZNF423, ZNF532, ZSCAN10

Gene list: TEAD2 human tf ARCHS4 coexpression
